# musculoskeletal movement

Organism: Danio rerio
Source: Gene Ontology annotations
Aspect: biological process
Evidence codes: IMP mutant phenotype

The movement of an organism or part of an organism using mechanoreceptors, the nervous system, striated muscle and/or the skeletal system.

Genes annotated directly (4):
- mtmr14 (myotubularin related protein 14): acts upstream of or within, IMP PMID:20400459
- fbxo7 (F-box protein 7): acts upstream of or within, IMP PMID:23133663
- reep1 (receptor accessory protein 1): acts upstream of or within, IMP PMID:36834939
- opa3 (outer mitochondrial membrane lipid metabolism regulator OPA3): acts upstream of or within, IMP PMID:20627962

Further genes annotated to more specific terms (13):
- chrna1 (cholinergic receptor nicotinic alpha 1 subunit)
- chrne (cholinergic receptor, nicotinic, epsilon)
- chrng (cholinergic receptor, nicotinic, gamma)
- mb (myoglobin)
- ryr1a (ryanodine receptor 1a (skeletal))
- stac (SH3 and cysteine rich domain)
- stac3 (SH3 and cysteine rich domain 3)
- synm (synemin, intermediate filament protein)
- tcap (titin-cap (telethonin))
- tnnc2.1 (troponin C2, fast skeletal type, tandem duplicate 1)
- tnni1d (troponin I, skeletal, slow d)
- tnni2a.4 (troponin I type 2a (skeletal, fast), tandem duplicate 4)
- tnni2b.1 (troponin I type 2b (skeletal, fast), tandem duplicate 1)

Identifier: GO:0050881
Parent terms: is a multicellular organismal movement; is a neuromuscular process
Child terms with annotated genes: skeletal muscle contraction (13)
